GO term: 3',5'-cyclic-GMP phosphodiesterase activity
Species: Xenopus tropicalis
Database: Gene Ontology annotations
Description: Catalysis of the reaction: 3',5'-cyclic GMP + H2O = GMP + H+.
Identifier: GO:0047555
Synonyms: 3',5' cyclic-GMP phosphodiesterase activity; cGMP phosphodiesterase activity; cGMP-specific phosphodiesterase activity; cyclic GMP phosphodiesterase activity; guanosine cyclic 3',5'-phosphate phosphodiesterase activity
Parent terms: is a 3',5'-cyclic-nucleotide phosphodiesterase activity
Child terms with annotated genes: calmodulin-activated dual specificity 3',5'-cyclic-GMP, 3',5'-cyclic-AMP phosphodiesterase activity (3)
Aspect: molecular function
Evidence codes: IBA biological aspect of ancestor; IEA electronic annotation

Genes annotated directly (3):
- pde5a (phosphodiesterase 5A): enables, IEA; IBA
- pde9a (phosphodiesterase 9A): enables, IEA; IBA
- pde9al (phosphodiesterase 9A like): enables, IEA; IBA

Genes annotated directly: enables, IEA (5):
LOC100498474, pde11a, pde6g, pde6h, pde1c

Genes annotated directly: enables, IBA (15):
pde10a, pde2a, pde3a, pde3b, pde4a, pde4b, pde4c, pde4d, pde6a, pde6b, pde6c, pde7a, pde7b, pde8a, pde8b

Further genes annotated to more specific terms (2):
pde1b, pde1a
